Gene list: Negative Regulation of Establishment of Protein Localization (GO:1904950)
Species: Homo sapiens
Database: Enrichr library GO Biological Process 2026
Set type: genes annotated to a Gene Ontology biological process
Resource: http://www.geneontology.org/

Genes (11):
- DMTN (dematin actin binding protein)
- GDI1 (GDP dissociation inhibitor 1)
- KCNE1 (potassium voltage-gated channel subfamily E regulatory subunit 1)
- SNX12 (sorting nexin 12)
- TERF1 (telomeric repeat binding factor 1)
- PPM1F (protein phosphatase, Mg2+/Mn2+ dependent 1F)
- USP17L2 (ubiquitin specific peptidase 17 like family member 2)
- CORO2B (coronin 2B)
- ITGB1BP1 (integrin subunit beta 1 binding protein 1)
- SNX3 (sorting nexin 3)
- INPP5K (inositol polyphosphate-5-phosphatase K)
